Gene set: mmu-miR-466i-3p
Species: Mus musculus
Database: Enrichr library miRTarBase 2017
Set type: experimentally supported targets of a microRNA
Resource: http://mirtarbase.mbc.nctu.edu.tw/

Genes (368):
Aak1, Abca6, Acot11, Acvr1b, Adamts9, Adcyap1r1, Adm, Akap10, Akap5, Alkbh1, Alkbh5, Ankle1, Anln, Aplnr, Apol8, Appl1, Arf3, Arhgap12, Arhgap32, Arl14epl, Arl4c, Arl5b, Arl8a, Armc2, Armc8,
Atf3, Atg10, Atosb, Atxn1, Atxn7, Azi2, B3gnt2, B4galt6, Bbc3, Bcl2l11, Bcl2l15, Bltp3b, Bpifc, Bsn, Btnl9, C16ORF52, C16ORF70, C1ORF146, C2cd4c, C2ORF80, Cadm3, Ccdc121, Ccdc169, Ccpg1, Cdc14a,
Cdc37, Cdk12, Cebpa, Cep170b, Cep76, Chek1, Chic1, Chrna1, Clec7a, Cnr1, Col24a1, Col8a1, Cops7b, Crim1, Cry2, Csnk1e, Csrnp3, Cst6, Ctif, CTSV, Cxcl5, Cyb5r1, Cytip, Dcaf17, Dcun1d1,
Ddit4l, Ddx55, Decr1, Dennd4a, Desi2, Dhx37, Dnajb1, Dnajb4, Dnajb6, Dpm1, Drc5, Dus3l, Dusp18, Dusp9, Dzank1, Dzip3, E2f1, Efnb2, Ehhadh, Eif2s1, Eif4e2, Entrep2, Epha4, Erc1, Ermp1,
Ets1, Evi2b, Eya1, Fam107a, Fam168b, Fam227a, Fam53c, Fam78b, Fat3, Fbxl14, Fbxl17, Fech, Fgf5, Fhip2b, Fign, Fndc1, Fndc3a, Foxj3, Frat2, Gabpb1, Gcnt4, Gfod1, Gmeb1, Gnb4, Gnl3l,
Gpcpd1, Gpd1l, Gpkow, Gpr20, Grb2, Grik3, Grin2b, Gtf2h2, Gxylt1, H1f3, Haus2, Hecw1, Hif1an, Hif3a, Hivep3, Hk2, Hook3, Ids, Igf1, Igsf9, Ikzf2, Il15ra, Il17ra, Il18r1, Inka2,
Ints6, Ints8, Irgq, Itpripl2, Jag2, Kcnc1, Kcng3, Kctd11, Kdm7a, KIAA2026, Klf8, Klhl13, Larp1, Ldb3, Ldlrad3, Lhfpl3, Lin28b, Lmx1a, Lonrf1, Loxl3, Lrp12, Luc7l2, Lzts3, Map3k7, Mast3,
Mast4, Mavs, Mcam, Mdga1, Mef2a, Mkx, Mmp12, Mms22l, Mrap2, Mrps24, Msr1, Msx2, Mtfr2, Mtx3, Mylk, Nacc2, Nbeal1, Ndrg2, Nell2, Nfatc2, Nfe2l1, Nkx1-2, Npbwr1, Npy1r, Nrg3,
Nufip2, Nup133, Oas3, Ociad2, Oscp1, Otog, Pak6, Pappa, Pard6b, Pbld1, Pcdh15, Pcgf2, Pck1, Pde1a, Pde4dip, Pfas, Pgbd1, Pgm2l1, Phactr2, Phtf2, Pias1, Piga, Pik3r1, Plag1, Plau,
Plcl1, Plxna4, Pofut1, Ppp1r14c, Prdx1, Prkcd, Prps2, Prr5, Prrg3, Prrx1, Prss22, Pter, Ptp4a2, Ptprk, Tns1, Rab3c, Rabgap1, Rad51d, Rad54l2, Rap2b, Rbbp5, Rdh16, Rgl1, Rgs20, Rnasel,
Rnf152, Rnf157, Rock2, Rpf2, Rpp14, Rraga, Rsf1, Rtf1, Rufy2, Rwdd4a, Scg2, Scrt2, Sec62, Septin11, Septin3, Serpinb8, Set, Sgms1, Sin3a, Six4, Slamf7, Slc10a2, Slc11a2, Slc12a2, Slc16a10,
Slc25a46, Slc25a51, Slc41a3, Slc61a1, Slc6a17, Slc6a8, Slc7a11, Slfn5, SLX1A, Smarca4, Sort1, Sox7, Spag7, Spata13, Spta1, Srgap2, Srp72, Srxn1, Ss18l1, Ssr1, St6galnac1, Ston2, Strbp, Stx1b, Stxbp6,
Synj2bp, Synpo2l, Synrg, Syt12, Syt2, Sytl4, Tagap, Tas1r3, Tbc1d13, Tbc1d22b, Tbl1xr1, Tbx20, Tcf4, Tdrd1, Tent5a, Thsd4, Tll1, Tmbim1, Tmem121b, Tmem178b, Tmem196, Tmem201, Tmem220, Tmem252, Tmem26,
Tmprss13, Tnfrsf11a, Tns3, Tpm3, TPTE2, Tril, Trim44, Trim5, Trim62, Tspan31, Tyw1, Ubac1, Ube2v2, Ubn2, UGT2B7, Unc5a, Unc5c, Usf2, Usp27x, Vegfa, Vps4b, Vps72, Wfs1, Xiap, Xk,
Zbtb10, Zbtb34, Zbtb39, Zbtb42, Zbtb7b, Zc3h12d, Zdhhc5, Zfhx3, Zfp128, Zfp354a, Zfp462, Zfp516, Zfp827, ZNF169, ZNF408, ZNF669, ZNF839, Zxdc
